GOBP_TRANSEPITHELIAL_AMMONIUM_TRANSPORT
Homo sapiens, MSigDB 2026.2.Hs, GO biological process

transepithelial ammonium transport

Exact source: GO:0070634

Members (5):
RHBG RHCG SLC12A1 SLC12A2 SLC9A4
